microRNA: rno-miR-3586-3p
Species: Rattus norvegicus
Database: miRDB v6.0
Method: targets predicted by MirTarget, scored from 50 to 100; a score above 80 is most likely real

Predicted targets, score 80 to 90 (14):
- Mier3 (MIER family member 3)
- Dnajb9 (DnaJ heat shock protein family (Hsp40) member B9)
- Atp12a (ATPase H+/K+ transporting non-gastric alpha2 subunit)
- Pcdha4 (protocadherin alpha 4)
- Cenpq (centromere protein Q)
- Sertad4 (SERTA domain containing 4)
- Kcnd3 (potassium voltage-gated channel subfamily D member 3)
- Pkp2 (plakophilin 2)
- Arf6 (ARF GTPase 6)
- Abcb11 (ATP binding cassette subfamily B member 11)
- Chp1 (calcineurin-like EF-hand protein 1)
- Esrp2 (epithelial splicing regulatory protein 2)
- Xkrx (XK related, X-linked)
- Atp6v1g1 (ATPase H+ transporting V1 subunit G1)

Predicted targets, score 90 to 100 (8):
- Calb1 (calbindin 1)
- Chchd2l2 (coiled-coil-helix-coiled-coil-helix domain containing protein 2-like 2)
- Eid3 (EP300 interacting inhibitor of differentiation 3)
- Eif4g2 (eukaryotic translation initiation factor 4, gamma 2)
- Gpr155 (G protein-coupled receptor 155)
- Trim41 (tripartite motif-containing 41)
- Upf2 (UPF2, regulator of nonsense mediated mRNA decay)
- Zfp91 (zinc finger protein 91)
